Cm-lv, Heart
Mus musculus, singleCellBase

Papers: A cellular atlas of Pitx2- dependent cardiac development
Tissue: Heart

Markers, PMID 31201182 (1):
- Wdr93 (WD repeat domain 93)
